Thrombocytopenia 7
Rattus norvegicus, Rat Genome Database disease ontology annotations

Identifier: DOID:9008457
Synonyms: THC7; thrombocytopenia, autosomal dominant, 7
Parent terms: is a thrombocytopenia
Evidence codes: ISO sequence orthology

Genes annotated directly (2):
- Ikzf5 (IKAROS family zinc finger 5): ISO from OMIM; ISO from ClinVar PMID:25741868
- Agxt (alanine--glyoxylate aminotransferase): ISO from OMIA PMID:1672096
